STK26 (Homo sapiens): relations recorded in curated interaction databases

STK26 interacts with ACBD3 (BioGRID) [PMID 35831314]; ACTR2 (BioGRID) [PMID 35271311]; ACTR3 (BioGRID) [PMID 35271311]; ANKRD49 (BioGRID) [PMID 33961781]; APP (BioGRID) [PMID 21832049]; ARFGEF1 (BioGRID) [PMID 35831314]; ARPC1A (BioGRID) [PMID 35271311]; ARPC1B (BioGRID) [PMID 35271311]; ARPC2 (BioGRID) [PMID 35271311]; ARPC3 (BioGRID) [PMID 35271311]; ARPC4 (BioGRID) [PMID 35271311]; ARPC5 (BioGRID) [PMID 35271311]; ARPC5L (BioGRID) [PMID 35271311]; ASNS (BioGRID) [PMID 22863883]; ATIC (BioGRID) [PMID 22863883]; ATP5PB (BioGRID) [PMID 33961781]; B3GAT1 (BioGRID) [PMID 33961781]; BAP1 (BioGRID) [PMID 35446349]; BBS1 (BioGRID) [PMID 33961781]; BMP7 (IntAct/BioGRID) [PMID 28514442]; BRD8 (BioGRID) [PMID 35831314]; C4orf19 (IntAct/BioGRID) [PMID 26186194, 28514442, 33961781]; CAB39 (IntAct/DIP) [PMID 21423148, 23434407]; CAPN2 (BioGRID) [PMID 22863883]; CAPNS1 (BioGRID) [PMID 22863883].
STK26 interacts with CAPZA1 (BioGRID) [PMID 35271311]; CAPZA2 (BioGRID) [PMID 35271311]; CAPZB (BioGRID) [PMID 35271311]; CCAR2 (BioGRID) [PMID 35831314]; CCDC6 (BioGRID) [PMID 35271311]; CCM2 (IntAct/BioGRID) [PMID 28514442, 33961781]; CDC37 (BioGRID) [PMID 16611982]; CDK9 (BioGRID) [PMID 27684187]; CEP152 (IntAct/BioGRID) [PMID 26638075]; CEP76 (IntAct/BioGRID) [PMID 21516116]; CES2 (BioGRID) [PMID 33961781]; CFTR (IntAct) [PMID 35156780, 36012204]; CLEC16A (BioGRID) [PMID 36538041]; COPS5 (BioGRID) [PMID 31950832]; CTTN (BioGRID) [PMID 35271311]; CTTNBP2 (IntAct/BioGRID) [PMID 18782753, 23455922, 32707033, 35271311]; CTTNBP2NL (IntAct/BioGRID) [PMID 18782753, 23455922, 32707033, 35271311]; DCTN1 (IntAct/BioGRID) [PMID 26638075]; DDRGK1 (BioGRID) [PMID 32807901]; DDX23 (BioGRID) [PMID 35831314]; DLD (IntAct/BioGRID) [PMID 29128334]; DNAJB6 (BioGRID) [PMID 33961781]; DUSP19 (BioGRID) [PMID 27432908]; DYNLL1 (IntAct/BioGRID) [PMID 20360068, 23455922, 35271311]; DYNLL2 (BioGRID) [PMID 35271311].
STK26 interacts with EGFR (BioGRID) [PMID 24797263]; EIF4G1 (BioGRID) [PMID 35831314]; EIF4G3 (BioGRID) [PMID 35831314]; ELAVL1 (BioGRID) [PMID 19322201]; EP300 (BioGRID) [PMID 33742100]; ESR2 (BioGRID) [PMID 29509190]; FAM135B (BioGRID) [PMID 33961781]; FAM174A (IntAct/BioGRID) [PMID 28514442, 33961781]; FAM20C (BioGRID) [PMID 32149426]; FDXR (BioGRID) [PMID 36736316]; FGFR1OP2 (IntAct/BioGRID) [PMID 18782753, 26496610, 32707033, 35271311]; FILIP1 (BioGRID) [PMID 33961781]; FRYL (BioGRID) [PMID 35271311]; GIP (BioGRID) [PMID 33961781]; GLUL (BioGRID) [PMID 35271311]; GNG2 (BioGRID) [PMID 35271311]; GOLGA2 (IntAct/BioGRID/HPRD) [PMID 15037601, 25416956, 32296183, 32707033, 35271311]; GOPC (BioGRID) [PMID 35831314]; GRB14 (IntAct/BioGRID) [PMID 25814554]; GZMH (BioGRID) [PMID 33961781]; HNRNPCL2 (BioGRID) [PMID 33961781]; HOMER1 (BioGRID) [PMID 35271311]; HSPA5 (BioGRID) [PMID 36042349]; HSPE1-MOB4 (BioGRID) [PMID 35271311]; HSPH1 (BioGRID) [PMID 35831314].
STK26 interacts with IGFBP3 (IntAct/BioGRID) [PMID 32707033]; IKBKB (BioGRID) [PMID 25642822]; IKZF3 (IntAct/BioGRID) [PMID 21516116]; ILRUN (BioGRID) [PMID 35271311]; ISOC1 (BioGRID) [PMID 22863883]; KIF14 (BioGRID) [PMID 31586073]; KIF23 (BioGRID) [PMID 31586073]; KRT73 (BioGRID) [PMID 33961781]; LAMP2 (BioGRID) [PMID 33961781]; LARP1 (BioGRID) [PMID 35831314]; LATS2 (IntAct/BioGRID) [PMID 32707033]; LMBR1L (BioGRID) [PMID 31073040]; LRRK2 (IntAct) [PMID 31046837]; MAGIX (IntAct/BioGRID) [PMID 26186194, 28514442, 33961781]; MAP4K4 (BioGRID) [PMID 35271311]; MAPK9 (BioGRID) [PMID 26344197]; MATR3 (BioGRID) [PMID 35831314]; MAVS (BioGRID) [PMID 35820905]; MAX (BIND) [PMID 12808131]; MBP (HPRD) [PMID 11641781]; MCTS1 (BioGRID) [PMID 22863883]; MED17 (BioGRID) [PMID 33961781]; MINK1 (BioGRID) [PMID 35271311]; MOB4 (IntAct/BioGRID) [PMID 18782753, 19156129, 23455922, 32707033]; MOS (BioGRID) [PMID 26186194].
STK26 interacts with MRPL42 (BioGRID) [PMID 33961781]; MYC (BIND) [PMID 12808131]; MYO1E (BioGRID) [PMID 22863883]; MYZAP (IntAct) [PMID 16169070]; NCBP2 (IntAct) [PMID 26382858]; NCBP3 (IntAct) [PMID 26382858]; NCKAP1 (BioGRID) [PMID 35831314]; NDUFAF1 (IntAct/BioGRID) [PMID 24344204]; NEDD4 (BioGRID) [PMID 19953087]; NLRP10 (BioGRID) [PMID 33961781]; NPAS1 (BioGRID) [PMID 33961781]; NPTN (BioGRID) [PMID 33961781]; NTNG1 (BioGRID) [PMID 33961781]; OGFOD1 (BioGRID) [PMID 22863883]; OGT (BioGRID) [PMID 32994395]; P4HB (BioGRID) [PMID 35831314]; PDCD10 (IntAct/DIP/BioGRID) [PMID 18782753, 23455922, 23541896, 23665169, 25416956, 26344197 and 7 more]; PDIA4 (BioGRID) [PMID 22863883]; PLEKHA4 (BioGRID) [PMID 31091453]; PLK1 (BioGRID) [PMID 25659891]; PLPBP (BioGRID) [PMID 22863883]; POLE3 (BioGRID) [PMID 35831314]; POLR2M (IntAct) [PMID 16169070]; PPP1CB (BioGRID) [PMID 35831314]; PPP2CA (IntAct/BioGRID) [PMID 18782753, 23455922, 35271311].
STK26 interacts with PPP2CB (IntAct/BioGRID) [PMID 23455922, 35271311]; PPP2R1A (IntAct/BioGRID) [PMID 18782753, 23455922, 28330616, 32707033, 35271311]; PPP2R1B (BioGRID) [PMID 35271311]; PPP4C (BioGRID) [PMID 35831314]; PRKN (BioGRID) [PMID 35256949, 35509820]; PROSER2 (IntAct/BioGRID) [PMID 28514442, 33961781]; PSMD11 (BioGRID) [PMID 35831314]; PTMA (BioGRID) [PMID 22863883]; PTPA (BioGRID) [PMID 18782753]; PTPN13 (BioGRID) [PMID 35271311]; RAF1 (BioGRID/HPRD) [PMID 11306563]; RBM4B (BioGRID) [PMID 36736316]; RGS2 (IntAct/BioGRID) [PMID 28514442, 33961781]; RICTOR (BioGRID) [PMID 35973513]; RIPK4 (BioGRID) [PMID 26972000]; RIPOR1 (BioGRID) [PMID 33961781]; RPL12 (BioGRID) [PMID 26344197]; RTN3 (BioGRID) [PMID 35271311]; S100A6 (BioGRID) [PMID 33961781]; S100P (BioGRID) [PMID 33961781]; SCPEP1 (BioGRID) [PMID 22863883]; SERBP1 (BioGRID) [PMID 33961781]; SF3A1 (BioGRID) [PMID 35831314]; SIKE1 (IntAct/BioGRID) [PMID 18782753, 23455922, 32707033, 35271311]; SLC25A41 (BioGRID) [PMID 26186194].
STK26 interacts with SLC4A1AP (BioGRID) [PMID 35831314]; SLMAP (IntAct/BioGRID) [PMID 18782753, 23455922, 24366813, 32707033, 35271311]; SMAD4 (BioGRID) [PMID 33961781]; SMC2 (BioGRID) [PMID 35831314]; SNRNP27 (IntAct/BioGRID) [PMID 28514442, 33961781]; SNW1 (IntAct) [PMID 20467437]; SRP54 (BioGRID) [PMID 35271311]; SRPK1 (IntAct/BioGRID) [PMID 23602568]; STIP1 (BioGRID) [PMID 33239621]; STK24 (IntAct/BioGRID) [PMID 18782753, 23455922, 32707033, 35271311]; STK25 (IntAct/BioGRID) [PMID 18782753, 23455922, 26186194, 28514442, 32707033, 33961781 and 1 more]; STRIP1 (IntAct/BioGRID) [PMID 18782753, 32707033, 35271311]; STRIP2 (IntAct/BioGRID) [PMID 18782753, 23455922, 32707033, 33961781, 35271311]; STRN (IntAct/BioGRID) [PMID 18782753, 23455922, 24366813, 26496610, 32707033, 33961781 and 1 more]; STRN3 (IntAct/BioGRID) [PMID 18782753, 23455922, 24366813, 26496610, 32707033, 33961781 and 1 more]; STRN4 (IntAct/BioGRID) [PMID 18782753, 23455922, 32707033, 35271311]; TAF1 (BIND) [PMID 12808131]; TAOK1 (IntAct/BioGRID) [PMID 23455922, 32707033]; TAOK2 (IntAct/BioGRID) [PMID 32707033]; TAOK3 (IntAct/BioGRID) [PMID 32707033]; TBCB (BioGRID) [PMID 22863883]; TEPSIN (IntAct/BioGRID) [PMID 26496610]; TJP1 (BioGRID) [PMID 35831314]; TNIK (IntAct/DIP) [PMID 22797597]; TRAF3IP3 (IntAct/BioGRID) [PMID 18782753, 28514442, 33961781].
STK26 interacts with TRAF6 (BioGRID) [PMID 25642822]; TRIM27 (IntAct/BioGRID) [PMID 21516116]; TRIM28 (BioGRID) [PMID 29955894]; TTC4 (BioGRID) [PMID 26344197]; TUBB3 (BioGRID) [PMID 22863883]; TWF2 (BioGRID) [PMID 22863883]; UBXN1 (BioGRID) [PMID 22863883]; UBXN6 (BioGRID) [PMID 33961781]; UNC45A (BioGRID) [PMID 33961781]; VBP1 (IntAct/BioGRID) [PMID 28514442, 33961781]; YWHAE (BioGRID) [PMID 22863883]; ZBTB2 (BioGRID) [PMID 33961781]; ZIM2 (BioGRID) [PMID 33961781]; ZRANB1 (BioGRID) [PMID 35944360].